Organism: Rattus norvegicus
Source: Alliance of Genome Resources disease annotations
Evidence codes: IEA electronic annotation

Associated genes (1):
- Cfap43 (cilia and flagella associated protein 43): implicated via orthology, IEA based on CFAP43 (Hsa), Cfap43 (Mmu)

Disease: spermatogenic failure 19
A spermatogenic failure that is characterized by autosomal recessive inheritance of sperm flagellar morphological abnormalities that has material basis in mutation in the CFAP43 gene on chromosome 10q25.
Identifier: DOID:0070170
Synonyms: SPGF19
Parent terms: is a autosomal recessive disease; is a spermatogenic failure
